Organism: Schizosaccharomyces pombe
Source: PomBase single-locus phenotype annotations

Genes whose perturbation gives this phenotype (7):
- cap1 (adenylyl cyclase-associated protein Cap1): cap1delta (deletion, microscopy) PMID:23697806
- git3 (G-protein-coupled receptor Git3): git3delta (deletion, microscopy) PMID:24928510
- gpa2 (heterotrimeric G protein alpha-2 subunit Gpa2): gpa2delta (deletion, microscopy) PMID:24928510
- nrd1 (RNA-binding protein Nrd1): nrd1delta (deletion, microscopy) PMID:9671458
- pka1 (cAMP-dependent protein kinase catalytic subunit Pka1): pka1delta (deletion, microscopy) PMID:24928510; pka1-T356A (amino_acid_mutation, Not assayed or wild type, cell growth assay) PMID:15611161; pka1-G359D (amino_acid_mutation, Not assayed or wild type, microscopy) PMID:37788281; 1 more
- rad24 (14-3-3 protein Rad24): rad24-E185K (amino_acid_mutation, Not assayed or wild type, microscopy) PMID:37788281; rad24-sam9 (unknown, Not assayed or wild type, microscopy) PMID:37788281
- res1 (MBF transcription factor complex subunit Res1): res1delta (deletion, microscopy) PMID:7916653

Phenotype: mating without glucose starvation
A cellular process phenotype in which conjugation takes place in cells that are not subject to glucose starvation.
Identifier: FYPO:0001864
Synonyms: conjugation without glucose starvation; mating in the absence of glucose starvation; mating without glucose depletion; mating without glucose deprivation
Parent terms: is a abnormal mating
